Organism: Xenopus tropicalis
Source: Gene Ontology annotations
Aspect: molecular function
Evidence codes: IEA electronic annotation

Genes annotated directly (2):
- vkorc1l1 (vitamin K epoxide reductase complex subunit 1 like 1): enables, IEA
- vkorc1 (vitamin K epoxide reductase complex, subunit 1): enables, IEA

Further genes annotated to more specific terms (4):
rrm1 rrm2b rrm2.2 rrm2

GO term: oxidoreductase activity, acting on CH or CH2 groups, disulfide as acceptor
Catalysis of an oxidation-reduction (redox) reaction in which a CH2 group acts as a hydrogen or electron donor and reduces a disulfide group.
Identifier: GO:0016728
Synonyms: oxidoreductase activity, acting on CH or CH2 groups, disulphide as acceptor
Parent terms: is a oxidoreductase activity, acting on CH or CH2 groups
Child terms with annotated genes: vitamin-K-epoxide reductase (warfarin-sensitive) activity (2); ribonucleoside-diphosphate reductase activity (4)
